Organism: Homo sapiens
Source: TransmiR v3, ChIP-seq

Level 1: binding at a predicted promoter (477):
hsa-let-7a-3, hsa-let-7b, hsa-let-7c, hsa-mir-1-1, hsa-mir-10392, hsa-mir-10393, hsa-mir-10394, hsa-mir-10395, hsa-mir-10396a, hsa-mir-10396b, hsa-mir-10397, hsa-mir-10398, hsa-mir-10399, hsa-mir-10400, hsa-mir-10401, hsa-mir-10522, hsa-mir-10525, hsa-mir-10a, hsa-mir-11181, hsa-mir-11401, hsa-mir-1179, hsa-mir-1182, hsa-mir-1184-1, hsa-mir-1184-3, hsa-mir-1185-1,
hsa-mir-1185-2, hsa-mir-1205, hsa-mir-1206, hsa-mir-1207, hsa-mir-12114, hsa-mir-12115, hsa-mir-12116, hsa-mir-12118, hsa-mir-12119, hsa-mir-12120, hsa-mir-12121, hsa-mir-12122, hsa-mir-12124, hsa-mir-12125, hsa-mir-12126, hsa-mir-12127, hsa-mir-12128, hsa-mir-12130, hsa-mir-12132, hsa-mir-12133, hsa-mir-12135, hsa-mir-12136, hsa-mir-1225, hsa-mir-1234, hsa-mir-124-1,
hsa-mir-124-2, hsa-mir-1244-3, hsa-mir-1249, hsa-mir-1255a, hsa-mir-125b-2, hsa-mir-126, hsa-mir-1266, hsa-mir-128-2, hsa-mir-1282, hsa-mir-1284, hsa-mir-1285-2, hsa-mir-129-2, hsa-mir-1301, hsa-mir-1302-10, hsa-mir-1302-2, hsa-mir-1302-3, hsa-mir-1302-9, hsa-mir-1307, hsa-mir-133a-2, hsa-mir-135b, hsa-mir-137, hsa-mir-138-1, hsa-mir-144, hsa-mir-146a, hsa-mir-146b,
hsa-mir-153-1, hsa-mir-1537, hsa-mir-1538, hsa-mir-17, hsa-mir-181a-2, hsa-mir-181b-2, hsa-mir-181c, hsa-mir-181d, hsa-mir-1843, hsa-mir-185, hsa-mir-18a, hsa-mir-190a, hsa-mir-1915, hsa-mir-193a, hsa-mir-195, hsa-mir-197, hsa-mir-1976, hsa-mir-199b, hsa-mir-19a, hsa-mir-19b-1, hsa-mir-200a, hsa-mir-200b, hsa-mir-203b, hsa-mir-204, hsa-mir-20a,
hsa-mir-210, hsa-mir-211, hsa-mir-219a-1, hsa-mir-219b, hsa-mir-22, hsa-mir-23a, hsa-mir-24-2, hsa-mir-2467, hsa-mir-2681, hsa-mir-2682, hsa-mir-26a-1, hsa-mir-27a, hsa-mir-3085, hsa-mir-30a, hsa-mir-31, hsa-mir-3124, hsa-mir-3125, hsa-mir-3126, hsa-mir-3127, hsa-mir-3129, hsa-mir-3134, hsa-mir-3140, hsa-mir-3142, hsa-mir-3143, hsa-mir-3145,
hsa-mir-3148, hsa-mir-3150a, hsa-mir-3150b, hsa-mir-3151, hsa-mir-3153, hsa-mir-3154, hsa-mir-3163, hsa-mir-3166, hsa-mir-3167, hsa-mir-3174, hsa-mir-3180-1, hsa-mir-3180-2, hsa-mir-3180-3, hsa-mir-3180-4, hsa-mir-3180-5, hsa-mir-3181, hsa-mir-3184, hsa-mir-3188, hsa-mir-3190, hsa-mir-3191, hsa-mir-3194, hsa-mir-3195, hsa-mir-3196, hsa-mir-3199-1, hsa-mir-3199-2,
hsa-mir-320b-1, hsa-mir-325, hsa-mir-330, hsa-mir-335, hsa-mir-338, hsa-mir-33b, hsa-mir-342, hsa-mir-34a, hsa-mir-3529, hsa-mir-3610, hsa-mir-3619, hsa-mir-3622a, hsa-mir-3622b, hsa-mir-3648-1, hsa-mir-3648-2, hsa-mir-3649, hsa-mir-3650, hsa-mir-3658, hsa-mir-3661, hsa-mir-3663, hsa-mir-3664, hsa-mir-3665, hsa-mir-3666, hsa-mir-3667, hsa-mir-3675,
hsa-mir-3678, hsa-mir-3679, hsa-mir-3686, hsa-mir-3714, hsa-mir-375, hsa-mir-378i, hsa-mir-381, hsa-mir-383, hsa-mir-384, hsa-mir-3908, hsa-mir-3913-1, hsa-mir-3913-2, hsa-mir-3919, hsa-mir-3926-1, hsa-mir-3927, hsa-mir-3973, hsa-mir-3975, hsa-mir-4252, hsa-mir-4256, hsa-mir-4258, hsa-mir-4260, hsa-mir-4267, hsa-mir-4277, hsa-mir-4289, hsa-mir-429,
hsa-mir-4296, hsa-mir-4304, hsa-mir-4312, hsa-mir-4317, hsa-mir-4322, hsa-mir-4326, hsa-mir-4420, hsa-mir-4429, hsa-mir-4434, hsa-mir-4437, hsa-mir-4440, hsa-mir-4441, hsa-mir-4442, hsa-mir-4443, hsa-mir-4464, hsa-mir-4466, hsa-mir-4472-2, hsa-mir-4476, hsa-mir-4477a, hsa-mir-4479, hsa-mir-4480, hsa-mir-4482, hsa-mir-4484, hsa-mir-4486, hsa-mir-4487,
hsa-mir-4488, hsa-mir-4492, hsa-mir-4496, hsa-mir-4497, hsa-mir-4501, hsa-mir-4505, hsa-mir-4511, hsa-mir-4514, hsa-mir-4516, hsa-mir-4518, hsa-mir-4519, hsa-mir-451a, hsa-mir-4520-2, hsa-mir-4521, hsa-mir-4522, hsa-mir-4525, hsa-mir-4526, hsa-mir-4530, hsa-mir-4540, hsa-mir-455, hsa-mir-4635, hsa-mir-4638, hsa-mir-4640, hsa-mir-4645, hsa-mir-4649,
hsa-mir-4654, hsa-mir-4656, hsa-mir-4658, hsa-mir-4660, hsa-mir-4669, hsa-mir-4674, hsa-mir-4678, hsa-mir-4681, hsa-mir-4683, hsa-mir-4688, hsa-mir-4690, hsa-mir-4692, hsa-mir-4697, hsa-mir-4698, hsa-mir-4705, hsa-mir-4709, hsa-mir-4710, hsa-mir-4712, hsa-mir-4714, hsa-mir-4716, hsa-mir-4726, hsa-mir-4728, hsa-mir-4729, hsa-mir-4731, hsa-mir-4732,
hsa-mir-4734, hsa-mir-4736, hsa-mir-4737, hsa-mir-4739, hsa-mir-4743, hsa-mir-4746, hsa-mir-4754, hsa-mir-4757, hsa-mir-4760, hsa-mir-4761, hsa-mir-4763, hsa-mir-4767, hsa-mir-4768, hsa-mir-4772, hsa-mir-4783, hsa-mir-4794, hsa-mir-4796, hsa-mir-4799, hsa-mir-4800, hsa-mir-4801, hsa-mir-4802, hsa-mir-486-1, hsa-mir-487b, hsa-mir-490, hsa-mir-497,
hsa-mir-5002, hsa-mir-5004, hsa-mir-5008, hsa-mir-5011, hsa-mir-504, hsa-mir-5087, hsa-mir-5093, hsa-mir-5186, hsa-mir-5187, hsa-mir-5188, hsa-mir-5189, hsa-mir-5190, hsa-mir-5194, hsa-mir-539, hsa-mir-544a, hsa-mir-548ak, hsa-mir-548ao, hsa-mir-548av, hsa-mir-548c, hsa-mir-548e, hsa-mir-548f-1, hsa-mir-548h-2, hsa-mir-548o, hsa-mir-548s, hsa-mir-548v,
hsa-mir-548w, hsa-mir-556, hsa-mir-5571, hsa-mir-5579, hsa-mir-563, hsa-mir-568, hsa-mir-5680, hsa-mir-5684, hsa-mir-5688, hsa-mir-569, hsa-mir-5692c-2, hsa-mir-5693, hsa-mir-5696, hsa-mir-5697, hsa-mir-5698, hsa-mir-5700, hsa-mir-5702, hsa-mir-5703, hsa-mir-5704, hsa-mir-5707, hsa-mir-583, hsa-mir-592, hsa-mir-593, hsa-mir-598, hsa-mir-601,
hsa-mir-603, hsa-mir-604, hsa-mir-606, hsa-mir-6068, hsa-mir-6070, hsa-mir-6072, hsa-mir-6073, hsa-mir-6077, hsa-mir-608, hsa-mir-6083, hsa-mir-6089-1, hsa-mir-6090, hsa-mir-612, hsa-mir-6129, hsa-mir-613, hsa-mir-6131, hsa-mir-615, hsa-mir-616, hsa-mir-6165, hsa-mir-619, hsa-mir-629, hsa-mir-634, hsa-mir-635, hsa-mir-637, hsa-mir-639,
hsa-mir-642b, hsa-mir-646, hsa-mir-6504, hsa-mir-651, hsa-mir-6510, hsa-mir-6511a-2, hsa-mir-6513, hsa-mir-6529, hsa-mir-655, hsa-mir-657, hsa-mir-661, hsa-mir-664b, hsa-mir-670, hsa-mir-6715a, hsa-mir-6715b, hsa-mir-6716, hsa-mir-6718, hsa-mir-6720, hsa-mir-6724-1, hsa-mir-6724-2, hsa-mir-6724-3, hsa-mir-6724-4, hsa-mir-6726, hsa-mir-6727, hsa-mir-6730,
hsa-mir-6736, hsa-mir-6754, hsa-mir-6757, hsa-mir-6760, hsa-mir-6763, hsa-mir-6764, hsa-mir-6767, hsa-mir-6770-2, hsa-mir-6773, hsa-mir-6777, hsa-mir-6778, hsa-mir-6786, hsa-mir-6787, hsa-mir-6788, hsa-mir-6794, hsa-mir-6795, hsa-mir-6796, hsa-mir-6799, hsa-mir-6810, hsa-mir-6813, hsa-mir-6814, hsa-mir-6815, hsa-mir-6826, hsa-mir-6829, hsa-mir-6837,
hsa-mir-6858, hsa-mir-6859-2, hsa-mir-6863, hsa-mir-6868, hsa-mir-6869, hsa-mir-6870, hsa-mir-6872, hsa-mir-6876, hsa-mir-6883, hsa-mir-6892, hsa-mir-7-2, hsa-mir-7-3, hsa-mir-708, hsa-mir-7108, hsa-mir-7112, hsa-mir-7150, hsa-mir-7155, hsa-mir-7156, hsa-mir-718, hsa-mir-760, hsa-mir-769, hsa-mir-7844, hsa-mir-7845, hsa-mir-7846, hsa-mir-7848,
hsa-mir-7850, hsa-mir-7854, hsa-mir-7973-2, hsa-mir-8057, hsa-mir-8064, hsa-mir-8065, hsa-mir-8066, hsa-mir-8073, hsa-mir-8085, hsa-mir-8089, hsa-mir-8485, hsa-mir-885, hsa-mir-889, hsa-mir-9-1, hsa-mir-9-2, hsa-mir-9-3, hsa-mir-921, hsa-mir-92a-1, hsa-mir-938, hsa-mir-9718, hsa-mir-9851, hsa-mir-9898, hsa-mir-9899, hsa-mir-9903, hsa-mir-9983,
hsa-mir-9986, hsa-mir-99a

Level 2: binding at a promoter supported by high-throughput data (756):
hsa-let-7a-1, hsa-let-7d, hsa-let-7e, hsa-let-7f-1, hsa-let-7g, hsa-let-7i, hsa-mir-101-1, hsa-mir-101-2, hsa-mir-103a-1, hsa-mir-103a-2, hsa-mir-106b, hsa-mir-107, hsa-mir-1178, hsa-mir-1180, hsa-mir-1181, hsa-mir-1183, hsa-mir-1199, hsa-mir-1200, hsa-mir-1204, hsa-mir-1224, hsa-mir-1226, hsa-mir-1227, hsa-mir-1228, hsa-mir-1229, hsa-mir-1231,
hsa-mir-1233-1, hsa-mir-1233-2, hsa-mir-1236, hsa-mir-1237, hsa-mir-1238, hsa-mir-124-3, hsa-mir-1243, hsa-mir-1244-1, hsa-mir-1247, hsa-mir-1248, hsa-mir-1250, hsa-mir-1252, hsa-mir-1254-1, hsa-mir-1255b-2, hsa-mir-1256, hsa-mir-1258, hsa-mir-125a, hsa-mir-1264, hsa-mir-1267, hsa-mir-1268b, hsa-mir-1270, hsa-mir-1271, hsa-mir-1272, hsa-mir-1273a, hsa-mir-1273c,
hsa-mir-1273f, hsa-mir-1273g, hsa-mir-1273h, hsa-mir-1276, hsa-mir-1278, hsa-mir-128-1, hsa-mir-1281, hsa-mir-1285-1, hsa-mir-1286, hsa-mir-1287, hsa-mir-1288, hsa-mir-1289-1, hsa-mir-1289-2, hsa-mir-129-1, hsa-mir-1290, hsa-mir-1291, hsa-mir-1292, hsa-mir-1293, hsa-mir-1294, hsa-mir-1296, hsa-mir-1298, hsa-mir-1302-11, hsa-mir-1302-4, hsa-mir-1302-5, hsa-mir-1303,
hsa-mir-1304, hsa-mir-1305, hsa-mir-1306, hsa-mir-130a, hsa-mir-130b, hsa-mir-1322, hsa-mir-1343, hsa-mir-135a-1, hsa-mir-139, hsa-mir-140, hsa-mir-141, hsa-mir-1469, hsa-mir-147b, hsa-mir-148b, hsa-mir-149, hsa-mir-151a, hsa-mir-152, hsa-mir-153-2, hsa-mir-1539, hsa-mir-155, hsa-mir-15a, hsa-mir-15b, hsa-mir-16-1, hsa-mir-16-2, hsa-mir-182,
hsa-mir-1825, hsa-mir-183, hsa-mir-186, hsa-mir-187, hsa-mir-1908, hsa-mir-1909, hsa-mir-191, hsa-mir-1910, hsa-mir-1911, hsa-mir-1912, hsa-mir-1913, hsa-mir-1914, hsa-mir-194-1, hsa-mir-198, hsa-mir-200c, hsa-mir-203a, hsa-mir-21, hsa-mir-2110, hsa-mir-2116, hsa-mir-215, hsa-mir-218-1, hsa-mir-218-2, hsa-mir-219a-2, hsa-mir-224, hsa-mir-2276,
hsa-mir-2277, hsa-mir-2278, hsa-mir-2355, hsa-mir-23b, hsa-mir-23c, hsa-mir-24-1, hsa-mir-25, hsa-mir-26a-2, hsa-mir-26b, hsa-mir-27b, hsa-mir-28, hsa-mir-2861, hsa-mir-2909, hsa-mir-296, hsa-mir-298, hsa-mir-29b-2, hsa-mir-29c, hsa-mir-301a, hsa-mir-301b, hsa-mir-3064, hsa-mir-30b, hsa-mir-30c-1, hsa-mir-30d, hsa-mir-30e, hsa-mir-3115,
hsa-mir-3116-1, hsa-mir-3117, hsa-mir-3120, hsa-mir-3121, hsa-mir-3122, hsa-mir-3128, hsa-mir-3130-2, hsa-mir-3131, hsa-mir-3132, hsa-mir-3133, hsa-mir-3135a, hsa-mir-3136, hsa-mir-3137, hsa-mir-3138, hsa-mir-3139, hsa-mir-3144, hsa-mir-3146, hsa-mir-3152, hsa-mir-3155a, hsa-mir-3156-2, hsa-mir-3157, hsa-mir-3158-1, hsa-mir-3160-1, hsa-mir-3161, hsa-mir-3162,
hsa-mir-3164, hsa-mir-3165, hsa-mir-3170, hsa-mir-3173, hsa-mir-3175, hsa-mir-3176, hsa-mir-3177, hsa-mir-3178, hsa-mir-3182, hsa-mir-3183, hsa-mir-3189, hsa-mir-3192, hsa-mir-3193, hsa-mir-3197, hsa-mir-3198-1, hsa-mir-3198-2, hsa-mir-32, hsa-mir-3200, hsa-mir-3202-1, hsa-mir-320a, hsa-mir-320b-2, hsa-mir-324, hsa-mir-326, hsa-mir-339, hsa-mir-33a,
hsa-mir-345, hsa-mir-346, hsa-mir-34b, hsa-mir-34c, hsa-mir-3605, hsa-mir-3607, hsa-mir-3609, hsa-mir-361, hsa-mir-3611, hsa-mir-3612, hsa-mir-3613, hsa-mir-3614, hsa-mir-3615, hsa-mir-3616, hsa-mir-3618, hsa-mir-3620, hsa-mir-3621, hsa-mir-3646, hsa-mir-3651, hsa-mir-3652, hsa-mir-3654, hsa-mir-3655, hsa-mir-3656, hsa-mir-3657, hsa-mir-3659,
hsa-mir-3662, hsa-mir-3671, hsa-mir-3677, hsa-mir-3680-1, hsa-mir-3680-2, hsa-mir-3684, hsa-mir-3688-2, hsa-mir-3691, hsa-mir-3692, hsa-mir-378a, hsa-mir-378d-2, hsa-mir-378e, hsa-mir-378g, hsa-mir-378j, hsa-mir-3907, hsa-mir-3909, hsa-mir-3912, hsa-mir-3914-2, hsa-mir-3917, hsa-mir-3920, hsa-mir-3922, hsa-mir-3929, hsa-mir-3935, hsa-mir-3936, hsa-mir-3939,
hsa-mir-3940, hsa-mir-3941, hsa-mir-3942, hsa-mir-3943, hsa-mir-3944, hsa-mir-3960, hsa-mir-3978, hsa-mir-423, hsa-mir-425, hsa-mir-4254, hsa-mir-4257, hsa-mir-4263, hsa-mir-4274, hsa-mir-4281, hsa-mir-4285, hsa-mir-4292, hsa-mir-4295, hsa-mir-4301, hsa-mir-4306, hsa-mir-4308, hsa-mir-4315-1, hsa-mir-4315-2, hsa-mir-4320, hsa-mir-4323, hsa-mir-4422,
hsa-mir-4423, hsa-mir-4424, hsa-mir-4427, hsa-mir-4428, hsa-mir-4435-1, hsa-mir-4436b-1, hsa-mir-4436b-2, hsa-mir-4438, hsa-mir-4439, hsa-mir-4444-1, hsa-mir-4446, hsa-mir-4447, hsa-mir-4448, hsa-mir-4449, hsa-mir-4451, hsa-mir-4452, hsa-mir-4453, hsa-mir-4457, hsa-mir-4458, hsa-mir-4459, hsa-mir-4461, hsa-mir-4467, hsa-mir-4469, hsa-mir-4470, hsa-mir-4473,
hsa-mir-4474, hsa-mir-448, hsa-mir-4485, hsa-mir-4489, hsa-mir-4498, hsa-mir-4499, hsa-mir-449a, hsa-mir-449b, hsa-mir-449c, hsa-mir-4500, hsa-mir-4503, hsa-mir-4504, hsa-mir-4506, hsa-mir-4512, hsa-mir-4515, hsa-mir-4517, hsa-mir-452, hsa-mir-4520-1, hsa-mir-4523, hsa-mir-4534, hsa-mir-4535, hsa-mir-454, hsa-mir-4632, hsa-mir-4633, hsa-mir-4634,
hsa-mir-4636, hsa-mir-4637, hsa-mir-4639, hsa-mir-4641, hsa-mir-4642, hsa-mir-4644, hsa-mir-4646, hsa-mir-4647, hsa-mir-4648, hsa-mir-4651, hsa-mir-4653, hsa-mir-4655, hsa-mir-4657, hsa-mir-4659a, hsa-mir-4663, hsa-mir-4664, hsa-mir-4665, hsa-mir-4666a, hsa-mir-4667, hsa-mir-4668, hsa-mir-4671, hsa-mir-4672, hsa-mir-4673, hsa-mir-4676, hsa-mir-4677,
hsa-mir-4680, hsa-mir-4684, hsa-mir-4685, hsa-mir-4687, hsa-mir-4691, hsa-mir-4695, hsa-mir-4696, hsa-mir-4699, hsa-mir-4700, hsa-mir-4701, hsa-mir-4706, hsa-mir-4707, hsa-mir-4713, hsa-mir-4715, hsa-mir-4720, hsa-mir-4721, hsa-mir-4722, hsa-mir-4723, hsa-mir-4724, hsa-mir-4727, hsa-mir-4730, hsa-mir-4733, hsa-mir-4735, hsa-mir-4738, hsa-mir-4741,
hsa-mir-4742, hsa-mir-4744, hsa-mir-4745, hsa-mir-4747, hsa-mir-4748, hsa-mir-4749, hsa-mir-4750, hsa-mir-4751, hsa-mir-4753, hsa-mir-4755, hsa-mir-4756, hsa-mir-4758, hsa-mir-4762, hsa-mir-4765, hsa-mir-4766, hsa-mir-4771-2, hsa-mir-4774, hsa-mir-4775, hsa-mir-4777, hsa-mir-4779, hsa-mir-4781, hsa-mir-4782, hsa-mir-4784, hsa-mir-4785, hsa-mir-4786,
hsa-mir-4787, hsa-mir-4793, hsa-mir-4795, hsa-mir-4797, hsa-mir-4798, hsa-mir-4803, hsa-mir-4804, hsa-mir-484, hsa-mir-488, hsa-mir-489, hsa-mir-491, hsa-mir-4999, hsa-mir-499a, hsa-mir-5000, hsa-mir-5001, hsa-mir-5003, hsa-mir-5006, hsa-mir-5009, hsa-mir-5047, hsa-mir-505, hsa-mir-5088, hsa-mir-5089, hsa-mir-5090, hsa-mir-5091, hsa-mir-5092,
hsa-mir-5094, hsa-mir-5095, hsa-mir-5191, hsa-mir-5192, hsa-mir-544b, hsa-mir-548a-3, hsa-mir-548aa-2, hsa-mir-548ac, hsa-mir-548al, hsa-mir-548am, hsa-mir-548aq, hsa-mir-548ar, hsa-mir-548as, hsa-mir-548au, hsa-mir-548aw, hsa-mir-548ax, hsa-mir-548b, hsa-mir-548bb, hsa-mir-548d-1, hsa-mir-548f-3, hsa-mir-548h-1, hsa-mir-548h-3, hsa-mir-548j, hsa-mir-548k, hsa-mir-548l,
hsa-mir-548n, hsa-mir-548o-2, hsa-mir-548p, hsa-mir-548t, hsa-mir-548u, hsa-mir-550a-1, hsa-mir-550a-2, hsa-mir-550a-3, hsa-mir-550b-2, hsa-mir-551a, hsa-mir-551b, hsa-mir-553, hsa-mir-554, hsa-mir-555, hsa-mir-5572, hsa-mir-558, hsa-mir-5581, hsa-mir-5582, hsa-mir-5584, hsa-mir-5585, hsa-mir-5586, hsa-mir-5587, hsa-mir-5588, hsa-mir-559, hsa-mir-561,
hsa-mir-562, hsa-mir-564, hsa-mir-567, hsa-mir-5682, hsa-mir-5687, hsa-mir-5690, hsa-mir-5691, hsa-mir-5692b, hsa-mir-5695, hsa-mir-5699, hsa-mir-5706, hsa-mir-571, hsa-mir-574, hsa-mir-575, hsa-mir-576, hsa-mir-577, hsa-mir-578, hsa-mir-5787, hsa-mir-579, hsa-mir-580, hsa-mir-581, hsa-mir-582, hsa-mir-585, hsa-mir-586, hsa-mir-588,
hsa-mir-589, hsa-mir-590, hsa-mir-591, hsa-mir-595, hsa-mir-597, hsa-mir-600, hsa-mir-605, hsa-mir-607, hsa-mir-6075, hsa-mir-6079, hsa-mir-6081, hsa-mir-6084, hsa-mir-6086, hsa-mir-609, hsa-mir-611, hsa-mir-6124, hsa-mir-6125, hsa-mir-6132, hsa-mir-6133, hsa-mir-614, hsa-mir-617, hsa-mir-618, hsa-mir-620, hsa-mir-621, hsa-mir-623,
hsa-mir-624, hsa-mir-625, hsa-mir-626, hsa-mir-627, hsa-mir-628, hsa-mir-630, hsa-mir-632, hsa-mir-636, hsa-mir-638, hsa-mir-640, hsa-mir-641, hsa-mir-642a, hsa-mir-643, hsa-mir-644a, hsa-mir-647, hsa-mir-648, hsa-mir-6501, hsa-mir-6502, hsa-mir-6505, hsa-mir-6506, hsa-mir-6508, hsa-mir-6509, hsa-mir-6511a-1, hsa-mir-6511b-1, hsa-mir-6511b-2,
hsa-mir-6512, hsa-mir-6514, hsa-mir-6515, hsa-mir-6516, hsa-mir-652, hsa-mir-653, hsa-mir-658, hsa-mir-659, hsa-mir-663a, hsa-mir-663b, hsa-mir-664a, hsa-mir-671, hsa-mir-6717, hsa-mir-6719, hsa-mir-6721, hsa-mir-6728, hsa-mir-6729, hsa-mir-6731, hsa-mir-6732, hsa-mir-6733, hsa-mir-6734, hsa-mir-6738, hsa-mir-6739, hsa-mir-6740, hsa-mir-6741,
hsa-mir-6742, hsa-mir-6743, hsa-mir-6745, hsa-mir-6746, hsa-mir-6747, hsa-mir-6748, hsa-mir-6749, hsa-mir-6750, hsa-mir-6751, hsa-mir-6752, hsa-mir-6753, hsa-mir-6755, hsa-mir-6756, hsa-mir-6758, hsa-mir-676, hsa-mir-6761, hsa-mir-6762, hsa-mir-6765, hsa-mir-6766, hsa-mir-6768, hsa-mir-6769a, hsa-mir-6769b, hsa-mir-6770-1, hsa-mir-6770-3, hsa-mir-6772,
hsa-mir-6774, hsa-mir-6775, hsa-mir-6776, hsa-mir-6779, hsa-mir-6780a, hsa-mir-6780b, hsa-mir-6781, hsa-mir-6782, hsa-mir-6783, hsa-mir-6784, hsa-mir-6785, hsa-mir-6789, hsa-mir-6790, hsa-mir-6791, hsa-mir-6792, hsa-mir-6793, hsa-mir-6797, hsa-mir-6798, hsa-mir-6800, hsa-mir-6801, hsa-mir-6802, hsa-mir-6803, hsa-mir-6804, hsa-mir-6805, hsa-mir-6806,
hsa-mir-6807, hsa-mir-6808, hsa-mir-6809, hsa-mir-6811, hsa-mir-6812, hsa-mir-6816, hsa-mir-6817, hsa-mir-6818, hsa-mir-6819, hsa-mir-6820, hsa-mir-6821, hsa-mir-6822, hsa-mir-6823, hsa-mir-6824, hsa-mir-6825, hsa-mir-6827, hsa-mir-6828, hsa-mir-6830, hsa-mir-6831, hsa-mir-6832, hsa-mir-6833, hsa-mir-6834, hsa-mir-6835, hsa-mir-6836, hsa-mir-6838,
hsa-mir-6839, hsa-mir-6840, hsa-mir-6841, hsa-mir-6842, hsa-mir-6843, hsa-mir-6844, hsa-mir-6845, hsa-mir-6846, hsa-mir-6847, hsa-mir-6848, hsa-mir-6849, hsa-mir-6850, hsa-mir-6851, hsa-mir-6852, hsa-mir-6853, hsa-mir-6854, hsa-mir-6855, hsa-mir-6856, hsa-mir-6857, hsa-mir-6859-1, hsa-mir-6859-3, hsa-mir-6860, hsa-mir-6861, hsa-mir-6862-1, hsa-mir-6862-2,
hsa-mir-6864, hsa-mir-6865, hsa-mir-6866, hsa-mir-6867, hsa-mir-6871, hsa-mir-6873, hsa-mir-6874, hsa-mir-6875, hsa-mir-6877, hsa-mir-6878, hsa-mir-6879, hsa-mir-6880, hsa-mir-6881, hsa-mir-6882, hsa-mir-6884, hsa-mir-6885, hsa-mir-6886, hsa-mir-6888, hsa-mir-6889, hsa-mir-6890, hsa-mir-6891, hsa-mir-6893, hsa-mir-6894, hsa-mir-6895, hsa-mir-7-1,
hsa-mir-7106, hsa-mir-7109, hsa-mir-711, hsa-mir-7110, hsa-mir-7111, hsa-mir-7113, hsa-mir-7114, hsa-mir-7152, hsa-mir-7157, hsa-mir-7161, hsa-mir-744, hsa-mir-761, hsa-mir-762, hsa-mir-764, hsa-mir-7641-2, hsa-mir-765, hsa-mir-7703, hsa-mir-7704, hsa-mir-7705, hsa-mir-7706, hsa-mir-7843, hsa-mir-7851, hsa-mir-7853, hsa-mir-7855, hsa-mir-7856,
hsa-mir-7974, hsa-mir-7976, hsa-mir-7978, hsa-mir-8055, hsa-mir-8058, hsa-mir-8072, hsa-mir-8075, hsa-mir-8076, hsa-mir-8077, hsa-mir-8082, hsa-mir-8086, hsa-mir-874, hsa-mir-877, hsa-mir-887, hsa-mir-922, hsa-mir-92b, hsa-mir-93, hsa-mir-933, hsa-mir-937, hsa-mir-939, hsa-mir-940, hsa-mir-941-1, hsa-mir-941-2, hsa-mir-941-3, hsa-mir-941-4,
hsa-mir-941-5, hsa-mir-942, hsa-mir-943, hsa-mir-95, hsa-mir-96, hsa-mir-99b

Transcription factor: KDM1A (lysine demethylase 1A)
